Organism: Rattus norvegicus
Source: Gene Ontology annotations
Aspect: biological process
Evidence codes: ISO sequence orthology

Genes annotated directly (2):
- Cd300a (Cd300a molecule): acts upstream of or within, ISO
- Slc18a2 (solute carrier family 18 member A2): involved in, ISO

GO term: serotonin secretion by mast cell
The regulated release of serotonin by a mast cell or group of mast cells.
Identifier: GO:0002552
Parent terms: is a serotonin secretion involved in inflammatory response; is a establishment of localization in cell; is a exocytic process; part of mast cell degranulation
